Organism: Homo sapiens
Source: ChEA3 tissue library, fibroblast
Content: genes co-expressed with the factor in samples of this tissue

Co-expressed genes (300):
AC098826.4, PGAM1P1, RPS21P1, CTB-60B18.6, BRCC3P1, HSPE1P11, ALG1L7P, DNAI1, RTEL1, C1DP4, RPL7AP61, RP11-641A6.5, RP11-467H10.1, RP11-235D19.2, PLA2G1B, TACC3, CLASRP, RP11-751K21.1, CTB-50L17.10, AC011380.8, MBD6, MTND4P22, INCENP, DCAF15, DNM2,
MTND4P8, MARCHF2, OGDH, MATN4, RBPJL, CTD-2086L14.1, RP1-177A13.1, GGA1, AL049794.1, RP11-288D15.1, SNRNP70, RP11-435F17.3, KMT5AP1, BP-21201H5.1, DRAP1, TXNDC11, FZR1, RP11-417B4.3, RBM34, PPP1R13L, LSM14B, SRRT, HGS, CHTF18, OGFR,
DDI1, ARHGAP44, SART1, ELAVL1, PPP5C, RHOT2, TVP23BP2, LIG1, ARHGEF1, RP5-1100H13.3, RCC1L, DDX23, CHMP4B, CEP112, AKT1, CTB-60B18.15, C1QL1, RP11-723O4.3, SF3A2, STX1A, SLC2A4RG, MZT1P2, SF3B2, DPEP1, RPS3AP2,
AURKB, IGHVII-44-3, SLC25A6P2, CEP72, MIER2, RP11-348H3.2, PPAN, KIFC1, GMIP, RP11-1134I14.2, ARFGAP1, H3-4, GRAMD1B, HNRNPUL1, GTF2H4, HOMER3, CLDN18, ARMC12, CNOT3, FAAP100, LRRC34P1, CDC37, KRI1, NPM1P27, PRPF31,
AKR1C6P, DNAJC5B, RP11-274B21.12, RBM42, RPL23AP15, XAB2, PRC1, DNMT1, KCNIP2, NCAPG, SACK1D, RBBP4P4, MIGA2, PDCL3P1, RP4-713B5.2, RP11-757G14.3, AC074033.1, HSP90AA2P, FAM86GP, LL0XNC01-240C2.1, ZNF653, UCKL1, NONO, AC136289.1, LMNB2,
ARHGDIA, CEP131, HMG20B, STRN4, RP11-511B7.1, RP11-365H23.1, FGD2, RP3-435K13.1, DDX39A, SF1, SPAAR, CDKN2C, UBE2SP1, LSM1P1, PCBP4, TTL, AFG3L1P, RP11-351E7.2, SCTR, CACTIN, TELO2, RP11-804M7.1, EIF4A1P5, KIF7, PRPF6,
U2AF2, UQCRHL, ULK4P3, USP9YP10, LRRC10B, OR5BA1P, AARS2, RP11-451F20.1, NEUROG2, TRABD, HJURP, CCHCR1, IDO2, KRTAP4-2, PAF1, UBTF, TROAP, RALY, PLK1, OR2W6P, SIPA1, LLNLF-173C4.1, SFTPA2, HSPA8P18, PRKCSH,
TYK2, YJU2B, DCDC2B, FAM220A, RP11-22B23.1, NCS1, MYO19, NUF2, NPM1P41, PKMYT1, SAFB2, HSPE1P28, SMTN, RPS6KA4, SDHCP3, POLD1, PPP1R16A, SMAD6, H2AX, STK11, THOP1, NCAPH, TMEM71, PKN3, MTCL2,
ATAD3A, PPP6R1, SCYL1, ODF2, REXO1, CENPT, UPF1, GFRAL, CNTROB, ZNF418, CFAP251, GRK6, TJAP1, CCDC9, WDR62, HP1BP3, TCHH, RP11-745A24.3, CENPB, KRTAP3-2, SIDT2, TTYH2, GRK2, ILF3, FKRP,
ZNF598, RP11-421K23.1, RP4-560B9.6, RASA3, RRP7BP, OR4K16P, GTSE1, MPRIP, GTPBP3, CEL, PNKP, AL513122.1, NSD2, SLC4A1, DHX38, H2BP6, RAVER1, SUV39H1, IQGAP3, SNAPC2, PPP1R12C, INO80E, KRTAP9-3, E2F1, SLC25A22,
EIF3C, AK4P2, ACTR5, NDOR1, IBA57, CNIH2, GPRC5C, MOK, TNFRSF18, CHMP4BP1, CTC-209L16.1, DUS3L, RELT, NOP14, GMEB2, RAB35, FAM222A, CIT, LETM1P2, GTF2F1, KRTAP9-8, RP5-859M6.1, CLUH, INTS15, CDH24,
MAD1L1, MCM2, SAFB, NEUROG3, TAOK2, H1-10, FEM1A, RP11-671E7.1, GAK, BHMT, HNRNPA3P14, KCTD17, MYO9B, HUS1B, WAS, RP11-57G22.1, HNRNPA1L3, CNN2P12, RP11-578O24.2, RACGAP1, LMF2, CYP4F2, VDAC1P5, GDI1, RP11-361M4.1

Transcription factor: PBX4 (PBX homeobox 4)
